microRNA set: Vamp2
Species: Mus musculus
Database: miEAA, NPInter mature

microRNAs (3):
mmu-miR-133b-3p, mmu-miR-133c, mmu-miR-363-3p
